Organism: Homo sapiens
Source: Harmonizome dataset HMDB Metabolites of Enzymes
Set type: metabolite
Association: protein-metabolite associations by manual literature curation
Measurement: association by literature curation

Genes (34):
APOA1, APOA4, APOA5, APOB, APOC3, APOE, CD36, CEL, CES1, CETP, CPT1A, CPT1B, CPT2, DGAT1, DGAT2, LIPA, LIPC, LIPE, LIPF, LIPG, LPL, MGLL, MOGAT1, MOGAT2, MOGAT3,
MTTP, P4HB, PLB1, PNLIP, PNLIPRP1, PNLIPRP2, PNPLA3, PNPLA4, SLC27A1

Gene set: TG(20:3(5Z,8Z,11Z)/18:0/20:4(8Z,11Z,14Z,17Z))
Link: http://www.hmdb.ca/metabolites/HMDB50936
